Transcription factor: ZKSCAN8 (zinc finger with KRAB and SCAN domains 8)
Species: Homo sapiens
Database: ChEA3 tissue library, colon
Content: genes co-expressed with the factor in samples of this tissue

Co-expressed genes (300):
MTX3, SETD5, MLLT10, RBM26, MED13L, RFX7, NFAT5, KMT2A, QSER1, MBTD1, LATS1, RAB11FIP2, PSME4, TASOR2, HELZ, ZMYM4, NR2C2, TANC2, TLK2, SACS, BBX, MOB1B, UBR5, BRAF, CEP95,
OTUD4, BPTF, USP34, MYCBP2, WAC, TNRC6A, EHBP1, BTAF1, RBPJ, WDFY3, UBN2, RPRD1A, SLC36A4, ASXL2, RUFY3, YEATS2, USP31, TP53BP1, CSPP1, ZZZ3, MAP3K7, TRIM33, ARID2, SOS1, CCDC39,
ASB14, MYSM1, ADNP, ZNF609, DMTF1, YLPM1, WDR35, ACVR2B, CAPRIN2, NPEPPS, USP24, CLASP1, FBXO11, G2E3, RSF1, TUT4, USP32, MTMR9, AGO2, YTHDC2, RBFOX2, RC3H2, PAXBP1, TLCD5, DCBLD2,
TAS2R6P, CPSF6, DDX42, ZNF207, SENP6, PHLDB2, NSD3, ABI2, SON, FBXO30, UHRF2, AP000866.1, ZC2HC1A, ZNF318, AKAP11, FRAS1, SLC25A36, HIF1AN, KANSL1, TIAL1, INVS, TEAD1, CIBAR1, ARHGAP29, U2SURP,
MAPK8, HEATR6, NAA25, MOSMO, CDK12, SLC35B4, RNMT, ALMS1, NUP153, GNPDA2, CNOT6, CBX5, NKTR, RPS6KB1, TET1, COL4A4, PRRC2C, ZFHX4, CELF1, FOXJ3, WDR11, HUWE1, PCNX1, EDRF1, SPEN,
DOCK3, KRR1, AHCTF1, R3HDM1, JMJD1C, CSNK2A2, CEP170, ZNF623, FNBP4, ZNF117, CBL, RGPD6, MKLN1, FMNL2, PHF10, CTD-2010I16.1, PSIP1, CEP120, MED13, MDN1, IPO9, WWC2, ZNF175, ZDHHC17, SMG1,
ZBTB39, PIKFYVE, UBXN7, PLCXD2, CHML, GSK3B, MGA, VIRMA, RBM25, TNKS, PRP4K, GREB1L, MTCL2, NSD1, ZNF280C, SLF2, SMAD4, WNK1, JMY, CCDC50, LONRF1, RAB3GAP2, AGO1, PUM2, BDP1,
ELK4, CAMSAP2, MARCHF7, LRRC37A4P, DZIP3, GOLGA8K, SMARCC1, TTLL7, CLDN20, ICE1, SYNCRIP, CCP110, CHD2, NAF1, PTPN11, ITPRID2, FUBP1, LRRC37A17P, SCAF8, CDK5RAP2, NOTCH2, ZC3H11A, PIK3CA, PRRC2B, FAM149B1,
RP11-30L15.4, WDR26, RBM12, ERC1, ANKRD40, USP46, AACSP1, MATR3, ZNF561, ZDHHC2, RIC1, TP53BP2, TRRAP, TENT4A, SETD2, CPLANE1, MYH15, TOPBP1, ZNF594, ETAA1, ATRX, TAS2R3, SCAF11, PAPOLA, NIPBL,
CHD6, DCAF16, POGZ, CPAP, VWDE, SMARCAD1, ASH1L, KRR1P1, RBM12B, TAS2R14, TMED8, NHLRC2, PIK3C2A, MTAP, NSD2, LUC7L3, NEPNP, SETDB1, LRRC58, KDM3B, LRRC39, TEX10, CRYZP1, EP400, HNRNPDL,
LARP4B, ZNF496, ODAD2, HNRNPA1P49, PTAR1, VEZF1, TSSK4, ICE2, VPS13A, ANKRD50, STX2, DICER1, CDK14, FBXW2, TPR, OR51B2, SREK1, ZNF24, SYT1, FAM234B, ZDBF2, SHTN1, SETD7, BCLAF1, EFR3A,
NKIRAS1, KAT6B, TIAM1, NECTIN3, ACACA, TECTA, OR51B4, OTUD3, ELP2, ANKRD61, GJC1, RP11-677M14.6, CNTNAP3B, INO80, DDX5, MORF4L1P4, DDI2, GPR180, CREBBP, ZNF385B, ATP11C, NF1, SIN3A, OR51B8P, ZNF638
